Organism: Homo sapiens
Source: Enrichr library GTEx Aging Signatures 2021
Set type: genes differentially expressed between older and younger samples
Resource: https://gtexportal.org/

Up-regulated or higher (250):
LINC00960, HOXA6, OR10V1, RPS3AP38, ROR1-AS1, HOXC13-AS, MAFTRR, CYP3A7, ADAMTS16-DT, INTS4P1, MTHFD2P1, CT45A11P, OPALIN, RPSAP36, RPS2P15, XG, PDZPH1P, GXYLT1P4, RSPO4, LOC100420839, NR4A1AS, CIMIP6, TCERG1L, SPATA42, CD70,
INSYN2B, FEZF1-AS1, ITGBL1, EMX1, NSRP1P1, DNASE1L3, HBA1, SNORD124, SPATA31F1, WDR72, LVRN, CACNA2D3-AS1, LINC01781, PPIAP39, ART4, RPL34P6, P2RX2, SUMO4, LINC01133, BMS1P10, LOC400710, KRTAP5-1, HBD, LELP1, MAS1LP1,
LOC105375166, C8orf34-AS1, NPIPA5, LINC02893, MUC19, FOXD2-AS1, TRIM58, CHMP1B2P, PNLIPRP3, LOC286178, DRD2, BCAP31P1, SHOX2, CYP4F60P, KAT7P1, LOC105378231, RPL19P6, MBL1P, HOXA9, LINC02139, TEDDM1, GAD2, QRFPR, ZIC2, KBTBD11-OT1,
RNU1-67P, ANKRD20A1, LINC01589, LINC00958, SHOX, CRHR1, NR2E1, LINC02458, LRRIQ1, DUX4L26, RPS12P31, MMP27, LINC02511, PCDHA6, TMEM14EP, S1PR5, RPS15AP30, IRX6, LINC02234, HBB, ANKFN1, LOC100420423, LOC100129878, LMO3, RP1,
RPL7P18, DUX4L37, BRINP2, BCAP31P2, GUCY1B2, RPS17P1, PTCHD4, ZFP57, CCL3L3, LIPC, OBI1-AS1, TMEM123-DT, SULT1C2, ANGPTL5, FAM81B, FOXA3, LINC00519, GARIN1B, FOLH1B, LOC359819, HOXC8, ADGRF5P1, TBC1D3D, FGF9, CCL16,
LRP1-AS, RPS14P1, NPIPA8, MYO3B, C8orf34, HBA2, GFAP, CCDC28A-AS1, PPEF2, SLC36A2, AICDA, SLC38A4, PURPL, NAMA, HMGA2-AS1, DNASE1L2, LOC149935, OR52V1P, NMRAL2P, BRCC3P1, TMC2, LOC100127965, CA1, RN7SL395P, LRRC63,
IGFN1, ATP6V1B1, EN1, GBP7, HID1-AS1, EDA2R, LOC574538, EYA4, POLR3DP1, NUTM2E, SUPT20HL2, RHOXF2, NEFL, NETO1, MTCO3P22, EDN2, FGF8, HEXA-AS1, ROSSALIND, SAMD11, SLC6A15, PIK3C2G, PKD2L1, LOC100419046, LINC01711,
KCNJ4, ERICH2-DT, CIBAR2, OR10V3P, ACADL, ALAS2, LEMD1-AS1, SLITRK4, SLC5A4, RORB, RPS18P14, TSIX, LINC02389, ASXL3, HOXA7, GDF15, XIST, GXYLT1P5, DMRT2, LINC02102, MAS1L, RN7SL40P, MUC16, ST6GALNAC4P1, CYP26A1,
MARK2P13, PYHIN1, LINC00506, LOC101927793, MTCO3P11, CT69, SPAG6, CRISP2, MTND1P23, POU2F3, CYP4Z2P, NUTF2P6, ADAMTS16, FAM187B2P, SLC66A1LP, MTRNR2L1, RPS10P2, IL21R-AS1, NUDT19P5, RGS17, FGA, BRINP1, ABCB5, SPINK1, SSUH2,
CDKN2A, LOC101927392, CLEC4OP, LINC01876, UBE2D3P3, RPS3AP34, ZNF695, NUP93-DT, ALX1, SPATA8, POU3F4, VN1R85P, DUXAP8, MS4A2, AGBL1, PLA2G10, VAX2, FAM186A, LMX1A, LOC100420803, BPIFC, HMSD, LINC00216, IHH, CLDN9

Down-regulated or lower (250):
AARD, ACTG2, ADAMDEC1, ADAMTS8, ADGRE1, ADGRF1, ALDH1B1, AQP5, ASB5, ATP12A, BMP3, C11orf96, C14orf39, C1QTNF4, C2CD4A, CA4, CALCA, CALML5, CAMKV, CAMP, CCDC87, CCKBR, CCL22, CCL24, CCL7,
CD177, CD19, CD300E, CDH9, CEACAM5, CEACAM7, CGA, CHGB, CHRDL2, CIBAR1-DT, CLCA4, CLGN, CNTNAP3C, COL19A1, CRCT1, CRISP3, CRNN, CST2, CST9, CTLA4, DDX3Y, DEFA3, DEFB119, DHX40P1, DKK4,
DSC1, DSG3, ECEL1, EIF1AY, EIF2S3B, EPOP, ESRRB, FBN2, FCGBP, FLT3, FMN2, FOSB, GABRP, GACAT2, GAL, GC, GCM1, GDF3, GH1, GPR17, GPR25, GPR3, GRASLND, GSDMC, HAS1,
HERC2P5, HMGCS2, IDO1, IGF2BP3, IGFBPL1, IL17F, IL19, IL1R2, IL20, IL22, IL36A, IL36G, IQCJ-SCHIP1, KCNA4, KCNK13, KCNS1, KDM5D, KLF17, KLK10, KLK13, KLK3, KLK6, KRT4, KRT78, KRTAP5-8,
LDLR, LGALS2, LGI2, LIN28B, LINC00163, LINC00578, LINC01345, LINC01446, LINC01581, LINC01778, LINC01783, LINC01829, LINC01996, LINC02068, LINC02273, LINC02323, LINC02487, LINC02714, LINC02728, LINC03040, LIPN, LMO1, LOC101927914, LOC102723335, LOC102724050,
LOC105369203, LOC107985433, LOC112267871, LOC283387, LOC388282, LORICRIN, LRRC55, LTF, LTK, LUCAT1, LYPD2, LYZ, MBNL1-AS1, MEIKIN, MIR17HG, MIR22HG, MIR3142HG, MIR9-3HG, MIRLET7A1HG, MSI1, MTUS1-DT, MUC21, MUC22, MYH6, MYL2,
NAPSB, NCCRP1, NEFH, NGB, NIPAL4, NKAPL, NLGN4Y, NNAT, NOC2LP1, NPAP1, NPFFR2, NPY, NR4A3, NTSR1, OLAH, PADI1, PCK1, PDCD6IPP1, PI15, PNOC, POMC, PPP1R2B, PPP4R1-AS1, PRKCB, PRKY,
PRL, PRUNE2, PSAPL1, PSCA, PWRN1, RDM1P2, RIMS1, RN7SL473P, RN7SL600P, RN7SL81P, RNASE2, RNF148, RNF17, RPL17P21, RPL21P89, RPL23AP81, RPS4Y1, RPSAP7, RSPO2, S100A7A, S100P, SACK1D, SAMMSON, SCEL, SCUBE3,
SDS, SELE, SERPINB2, SLC12A3, SLC16A10, SLC22A31, SLC26A9, SMYD1, SNORD83A, SOCS3-DT, SPINK7, SPRR2A, SPRR2E, SPRR3, ST18, STXBP5L, SYCE1, SYT3, TAFA4, TBL1Y, TGFBR3L, TGM3, THBS1, TIFAB, TMEM179,
TMEM252, TMEM52B, TMPRSS11B, TMPRSS11E, TMSB4Y, TNFSF11, TNFSF18, TP53TG3D, TPI1P2, TRIB1, TSHB, TSPEAR-AS1, TTTY10, TTTY14, TUBB8P1, TXLNGY, U2AF1, USP9Y, UTY, WFDC3, WIF1, XCR1, ZCCHC12, ZFHX4-AS1, ZFY

Set: GTEx Esophagus 20-29 vs 40-49
